Organism: Homo sapiens
Source: Gene Ontology annotations
Aspect: cellular component
Evidence codes: IDA direct assay; IEA electronic annotation

Genes annotated directly (5):
- OSBPL10 (oxysterol binding protein like 10): part of, IDA PMID:36853333; IDA PMID:39106189; IEA
- OSBPL11 (oxysterol binding protein like 11): part of, IDA PMID:39106189; IEA
- OSBPL5 (oxysterol binding protein like 5): part of, IDA PMID:26206935
- OSBPL8 (oxysterol binding protein like 8): part of, IDA PMID:26206935
- OSBPL9 (oxysterol binding protein like 9): part of, IDA PMID:36853333; IDA PMID:39106189; IEA

GO term: intermembrane lipid transporter complex
A protein complex that mediates the transport of lipids between membranes, in which a lipid molecule or molecules is transferred through an aqueous phase from the outer leaflet of a donor membrane to the outer leaflet of an acceptor membrane.
Identifier: GO:7770015
Parent terms: is a transporter complex
